GO term: endothelin maturation
Species: Macaca mulatta
Database: Gene Ontology annotations
Description: The process leading to the attainment of the full functional capacity of endothelin by conversion of Big-endothelin substrate into mature endothelin.
Identifier: GO:0034959
Parent terms: is a peptide hormone processing; part of regulation of systemic arterial blood pressure by endothelin
Aspect: biological process
Evidence codes: IEA electronic annotation

Genes annotated directly (1):
- ECE1 (endothelin converting enzyme 1): involved in, IEA
